Stem cell, Epidermis
Homo sapiens, CellMarker 2.0

Cell Ontology: CL:0000034
Papers: Interrogation of RDEB Epidermal Allografts after BMT Reveals Coexpression of Collagen VII and Keratin 16 with Proinflammatory Immune Cells and Fibroblasts. The Journal of investigative dermatology 2022 (PMID 35304249)
Tissue: Epidermis
Condition: normal

Marker genes (1):
- KRT15 (keratin 15): reported as K15; experiment (PMID 35304249)
